# smooth endoplasmic reticulum calcium ion homeostasis

Organism: Homo sapiens
Source: Gene Ontology annotations
Aspect: biological process
Evidence codes: IEA electronic annotation; ISS sequence or structural similarity

Any process involved in the maintenance of an internal steady state of calcium ions within the smooth endoplasmic reticulum of a cell or between the smooth endoplasmic reticulum and its surroundings.

Genes annotated directly (1):
- DMTN (dematin actin binding protein): involved in, ISS; IEA

Identifier: GO:0051563
Synonyms: calcium ion homeostasis in smooth endoplasmic reticulum; calcium ion homeostasis in smooth ER; regulation of calcium ion concentration in smooth endoplasmic reticulum; regulation of calcium ion concentration in smooth ER; regulation of smooth endoplasmic reticulum calcium ion concentration; regulation of smooth ER calcium ion concentration
Parent terms: is a endoplasmic reticulum calcium ion homeostasis
